early onset of sexual maturation
Homo sapiens, Harmonizome dataset HPO Gene-Disease Associations

An early onset of puberty, in this case early does not refer to precocious. (Human Phenotype Ontology, HP_0100000)

Link: http://compbio.charite.de/hpoweb/showterm?id=HP:0100000
Set type: phenotype
Association: gene-phenotype associations by mapping disease genes to disease phenotypes
Measurement: association by data aggregation

Genes (44):
- AGPAT2 (1-acylglycerol-3-phosphate O-acyltransferase 2)
- ALMS1 (ALMS1 centrosome and basal body associated protein)
- BAZ1B (bromodomain adjacent to zinc finger domain 1B)
- BSCL2 (BSCL2 lipid droplet biogenesis associated, seipin)
- CAV1 (caveolin 1)
- CLIP2 (CAP-Gly domain containing linker protein 2)
- CREBBP (CREB binding lysine acetyltransferase)
- CYP11B1 (cytochrome P450 family 11 subfamily B member 1)
- DHCR7 (7-dehydrocholesterol reductase)
- ELN (elastin)
- FLII (FLII actin remodeling protein)
- FOS (Fos proto-oncogene, AP-1 transcription factor subunit)
- GLI3 (GLI family zinc finger 3)
- GNAS (GNAS complex locus)
- GTF2I (general transcription factor IIi)
- GTF2IRD1 (GTF2I repeat domain containing 1)
- HRAS (HRas proto-oncogene, GTPase)
- HSD11B1 (hydroxysteroid 11-beta dehydrogenase 1)
- IDH1 (isocitrate dehydrogenase (NADP(+)) 1)
- IDH2 (isocitrate dehydrogenase (NADP(+)) 2)
- INSR (insulin receptor)
- KDM6A (lysine demethylase 6A)
- KISS1R (KISS1 receptor)
- KMT2D (lysine methyltransferase 2D)
- KRAS (KRas proto-oncogene, GTPase)
- LHCGR (luteinizing hormone/choriogonadotropin receptor)
- LIMK1 (LIM domain kinase 1)
- LMNA (lamin A/C)
- MKRN3 (makorin ring finger protein 3)
- NDN (necdin, MAGE family member)
- NFIX (nuclear factor I X)
- NSD1 (nuclear receptor binding SET domain protein 1)
- PCNT (pericentrin)
- PRKAR1A (protein kinase cAMP-dependent type I regulatory subunit alpha)
- PTH1R (parathyroid hormone 1 receptor)
- RAB23 (RAB23, member RAS oncogene family)
- RAI1 (retinoic acid induced 1)
- RFC2 (replication factor C subunit 2)
- SMAD4 (SMAD family member 4)
- SNRPN (small nuclear ribonucleoprotein polypeptide N)
- STK11 (serine/threonine kinase 11)
- TBL2 (transducin beta like 2)
- TSC1 (TSC complex subunit 1)
- TSC2 (TSC complex subunit 2)
